GO term: tRNA 2'-phosphotransferase activity
Species: Mus musculus
Database: Gene Ontology annotations
Description: Catalysis of the reaction: 2'-phospho-[ligated tRNA] + NAD+ = mature tRNA + ADP ribose 1'',2''-phosphate + nicotinamide + H2O. This reaction is the transfer of the splice junction 2-phosphate from ligated tRNA to NAD+ to produce ADP-ribose 1'-2' cyclic phosphate.
Identifier: GO:0000215
Parent terms: is a phosphotransferase activity, alcohol group as acceptor; is a catalytic activity, acting on a tRNA
Aspect: molecular function
Evidence codes: IBA biological aspect of ancestor; IDA direct assay; IEA electronic annotation; IMP mutant phenotype; ISO sequence orthology

Genes annotated directly (1):
- Trpt1 (tRNA phosphotransferase 1): enables, IMP PMID:37334830; IDA PMID:9826666; IEA; IBA; 1 more
